Mbnl3
Mus musculus, miEAA, miRTarBase mature

microRNAs (11):
- mmu-miR-210-3p
- mmu-miR-466d-5p
- mmu-miR-466f
- mmu-miR-466h-5p
- mmu-miR-466i-5p
- mmu-miR-466j
- mmu-miR-466k
- mmu-miR-466l-5p
- mmu-miR-466m-5p
- mmu-miR-466n-5p
- mmu-miR-669m-5p
